Organism: Homo sapiens
Source: ChEA3 tissue library, breast
Content: genes co-expressed with the factor in samples of this tissue

Co-expressed genes (300):
CDH5, TEK, CLEC14A, SCN4B, SEMA3G, PTPRB, LDB2, SLIT3, CD34, ADGRL4, CD300LG, VWF, ANGPTL2, HSPA12B, ARHGEF15, DIPK2B, RASIP1, AQP1, CD36, GIMAP6, EHD2, BTNL9, S1PR1, PLVAP, ENG,
GIMAP8, PDE2A, PALMD, CLDN5, GJA4, EBF1, LMOD1, CYGB, HSPB6, GPIHBP1, PLPP1, ADGRA2, MEOX1, TNS1, ECM2, AOC3, AC255361.1, ITIH5, SYNPO, CD93, APOLD1, SVEP1, SPARCL1, MFAP4, NPR1,
KDR, CFD, AL513122.2, ROBO4, DPT, KCTD12, TIE1, PCDH12, ACVRL1, PECAM1, CYYR1, CLEC3B, MEOX2, HSPB2-C11orf52, RAMP2, CCDC3, EGFLAM, C1QTNF1, SERPING1, ADAMTS5, CCL14, KANK3, MCAM, LPL, GSN,
COL15A1, LHFPL6, TCN2, TNXB, HSPG2, GPX3, PLAC9, NOTCH4, JCAD, TBX15, DEPP1, VEGFD, ZBTB47, EBF2, LRP1, ITGA7, ADCY4, FILIP1L, PLPP3, PDK4, LIMS2, SORBS1, ECSCR, GDF10, SCARA5,
GIMAP1-GIMAP5, DLL4, SASH1, ZCCHC24, TNS2, HYAL2, ADRA2A, RETSAT, TNN, PDGFRB, CXCL12, FMO2, DCHS1, PLSCR4, CD248, C1R, SCN4A, JAM2, SERPINF1, CPXM2, CHRDL1, ARHGAP31, TGFBR2, ARHGEF40, DAAM2,
MGLL, FBLN2, AQP7P1, LTBP4, SKI, CAVIN1, PALM, PEAR1, THBS4, TMEM204, SOCS3, AQP7, CNRIP1, PDZRN3, CYB5R3, FLT1, TIMP3, RP5-1052I5.2, LYVE1, PODN, EMCN, ZNF423, COL4A2, SELENON, CIDEC,
ADAM33, ENPP2, PCDHGB7, A2M, IGSF10, CBX7, DDR2, PCOLCE2, CTIF, AFAP1L1, SIK2, HSPB7, SLC12A4, GPD1, HIC1, ACACB, DCN, RGL1, CRHBP, MRGPRF, PNMA8B, PKDCC, TMEM37, ANK2, RAPGEF3,
ADCY3, ARAP3, FZD4, TCF4, PTPRM, IGF1, TGFBR3, NID1, CCDC80, SH2D3C, TRARG1, SOX18, RNASE1, LAMA4, CCL15-CCL14, TCF15, SPTBN1, COL5A3, DOC2B, ITGA1, KANK2, MOCS1, F8, FBLN5, OLFML1,
KLF9, RBP7, MYH11, FOLR2, ADD1, LILRB5, PLIN1, LIPE, RPS6KA2, COL6A6, H6PD, PARM1, PDZD2, AMOTL2, EDNRB, GALNT15, SPRY1, ANGPTL1, ABL1, ADIPOQ, KLF4, RHOJ, ATOH8, LAMB2, PNPLA2,
EGFL7, EBF3, NOTCH3, SOX7, LEP, SCARF1, PDGFD, RERE, TACR1, C1S, KLF2, PLIN4, ADH1B, ISM1, MYO1C, KCNIP2, ACVR1C, GPR146, SORBS3, SNRK, TSHZ3, EGR1, IGF2, COL4A1, FAM162B,
CCDC69, SUN2, EFEMP2, BCL2L2, GPAM, RAI2, GYPC, CHL1, HOXD9, PTH1R, FXYD1, NPR2, ARHGEF17, TXNIP, DOCK6, LRRC32, SHE, NUCB1, MGAT1, CYTH3, PLAGL1, OGN, SH3D19, CA4, ACKR1,
PI16, ZBTB4, ANKRD29, SRPX, C14orf180, C2CD2, ZDHHC1, FES, ACTA2, RASL12, PPP1R12B, RAB3IL1, RECK, PHLDB1, RCAN2, FNDC4, PXDC1, ECE1, ADAMTSL4, SYNPO2, TIMP2, CNTFR, TLN1, BCL6B, DGAT2

Transcription factor: EPAS1 (endothelial PAS domain protein 1)
